Organism: Macaca mulatta
Source: Gene Ontology annotations
Aspect: biological process
Evidence codes: IEA electronic annotation; ISS sequence or structural similarity

Genes annotated directly (2):
- TGFBR1 (transforming growth factor beta receptor 1): involved in, ISS
- TGFB2 (transforming growth factor beta 2): involved in, ISS; IEA

Genes annotated directly: involved in, IEA (6):
- BMP2 (bone morphogenetic protein 2)
- HEY2 (hes related family bHLH transcription factor with YRPW motif 2)
- HEYL (hes related family bHLH transcription factor with YRPW motif like)
- NOTCH1 (notch receptor 1)
- TBX3 (T-box transcription factor 3)
- TGFBR3 (transforming growth factor beta receptor 3)

Further genes annotated to more specific terms (5):
EFNA1, ENG, HAS2, RBPJ, SNAI1

GO term: cardiac epithelial to mesenchymal transition
A transition where a cardiac epithelial cell loses apical/basolateral polarity, severs intercellular adhesive junctions, degrades basement membrane components and becomes a migratory mesenchymal cell.
Identifier: GO:0060317
Synonyms: heart epithelial to mesenchymal transition
Parent terms: is a epithelial to mesenchymal transition; part of heart morphogenesis
Child terms with annotated genes: epithelial to mesenchymal transition involved in endocardial cushion formation (4); endocardial cushion to mesenchymal transition (2)
